Organism: Homo sapiens
Source: MSigDB 2026.2.Hs, GO biological process

Members (10):
- VDR (vitamin D receptor)
- PIM1 (Pim-1 proto-oncogene, serine/threonine kinase)
- SNW1 (SNW domain containing 1)
- KANK2 (KN motif and ankyrin repeat domains 2)
- MN1 (MN1 proto-oncogene, transcriptional regulator)
- RXRA (retinoid X receptor alpha)
- CYP27B1 (cytochrome P450 family 27 subfamily B member 1)
- SNAI2 (snail family transcriptional repressor 2)
- CYP24A1 (cytochrome P450 family 24 subfamily A member 1)
- NCOA3 (nuclear receptor coactivator 3)

Set: GOBP_VITAMIN_D_RECEPTOR_SIGNALING_PATHWAY
vitamin D receptor signaling pathway
Exact source: GO:0070561
